microRNA set: dopamine neurotransmitter receptor activity (GO:0004952)
Species: Homo sapiens
Database: miEAA, GO Annotations indirect mature

microRNAs (4):
- hsa-miR-124-3p
- hsa-miR-335-5p
- hsa-miR-382-5p
- hsa-miR-504-5p
